Organism: Mus musculus
Source: RegNetwork

Targets (2):
Trps1 Gsc2

Regulator: Rnf4 (ring finger protein 4)
